GO term: ABC-type transporter activity
Species: Escherichia coli K-12
Database: Gene Ontology annotations
Description: Primary active transporter characterized by two nucleotide-binding domains and two transmembrane domains. Uses the energy generated from ATP hydrolysis to drive the transport of a substance across a membrane.
Identifier: GO:0140359
Synonyms: ABC transporter; ABC-type efflux permease activity; ABC-type efflux porter activity; ABC-type transmembrane transporter activity; ABC-type uptake permease activity; ATP binding cassette transporter
Parent terms: is a ATPase-coupled transmembrane transporter activity
Child terms with annotated genes: ABC-type xenobiotic transporter activity (4); ABC-type ferric iron transporter activity (1); ABC-type molybdate transporter activity (2); ABC-type nickel transporter activity (2); ABC-type phosphonate transporter activity (1); ABC-type polyamine transporter activity (9); ABC-type quaternary ammonium compound transporting activity (1); ABC-type sulfate transporter activity (3); ABC-type vitamin B12 transporter activity (3); ABC-type oligopeptide transporter activity (4); ABC-type amino acid transporter activity (10); ABC-type glycerol-3-phosphate transporter activity (1); ABC-type heme transporter activity (3); ABC-type ferric-enterobactin transporter activity (1); ABC-type ferric hydroxamate transporter activity (1); ABC-type zinc transporter activity (1); ABC-type alkanesulfonate transporter transporter activity (4); ABC-type carbohydrate transporter activity (9); ABC-type thiosulfate transporter activity (1); ABC-type azole transporter activity (1)
Aspect: molecular function
Evidence codes: IBA biological aspect of ancestor; IEA electronic annotation; NAS non-traceable author statement

Genes annotated directly (2):
- potG (putrescine ABC transporter ATP binding subunit): enables, IBA
- thiQ (thiamine ABC transporter ATP binding subunit): enables, IBA

Genes annotated directly: enables, IEA (15):
- cydC (heme ABC transporter subunit CydC)
- cydD (heme ABC transporter subunit CydD)
- malK (maltose ABC transporter ATP binding subunit)
- mdlA (ABC transporter family protein MdlA)
- mdlB (ABC transporter family protein MdlB)
- modC (molybdate ABC transporter ATP binding subunit)
- msbA (ATP-binding lipopolysaccharide transport protein)
- rbbA (ribosome-associated ATPase)
- ugpC (sn-glycerol 3-phosphate ABC transporter ATP binding subunit)
- yadH (putative ABC transporter membrane subunit YadH)
- ybhR (ABC exporter membrane subunit YbhR)
- ybhS (ABC exporter membrane subunit YbhS)
- yddA (ABC transporter family protein YddA)
- yhhJ (ABC transporter family protein YhhJ)
- yojI (ABC transporter family protein/microcin J25 efflux protein)

Complexes and other annotated entities (1):
- Glutathione/cysteine ABC exporter complex: enables, NAS PMID:16040611

Further genes annotated to more specific terms (49):
oppF fhuC afuC btuB cysW araF cysA nikE modA yejF hisP macB tauB ssuB rbsA araG glnQ alsA btuC metN yhdZ ydcU tcyN gltL xylG
ynjD potH znuC ccmA ydcT ytfR malF malG phnC potA yehX fepC potB btuD yejA metI potI cysU nikD oppD artP potC ssuC ssuA
